Gene set: posterior polar cataract
Species: Homo sapiens
Database: Harmonizome dataset DISEASES Text-mining Gene-Disease Association Evidence Scores
Description: OMIM mapping confirmed by DO. [SN]. (Human Disease Ontology, DOID_0050537)
Set type: disease
Association: gene-disease associations from automated text-mining of biomedical literature
Measurement: association by text-mining

Genes (23):
- PITX3 (paired like homeodomain 3)
- AQP12B (aquaporin 12B)
- CHMP4A (charged multivesicular body protein 4A)
- CHMP4B (charged multivesicular body protein 4B)
- CRYAB (crystallin alpha B)
- GJA3 (gap junction protein alpha 3)
- BFSP1 (beaded filament structural protein 1)
- CRYGD (crystallin gamma D)
- CRYBA1 (crystallin beta A1)
- SIX6 (SIX homeobox 6)
- SIX4 (SIX homeobox 4)
- SEPTIN2 (septin 2)
- CRYBB2 (crystallin beta B2)
- OTX2 (orthodenticle homeobox 2)
- SIX1 (SIX homeobox 1)
- CRYGS (crystallin gamma S)
- HSF4 (heat shock transcription factor 4)
- ACKR1 (atypical chemokine receptor 1 (Duffy blood group))
- MNX1 (motor neuron and pancreas homeobox 1)
- MS4A2 (membrane spanning 4-domains A2)
- PPCS (phosphopantothenoylcysteine synthetase)
- HP (haptoglobin)
- HPR (haptoglobin-related protein)
